Compounds and their targets, DGIdb
Organism: Homo sapiens

EPERISONE: CAV1 (TTD)
TOLPERISONE: CAV1 (TTD); SCN11A (TTD); CYP2D6 (PharmGKB)
C7683: CBLB (inhibitor; GuideToPharmacology)
N6022: CBR1 (TTD); ADH5 (inhibitor; ChEMBL)
AMINOOXYACETIC ACID: CBS (inhibitor; GuideToPharmacology); CTH (inhibitor; GuideToPharmacology); EHMT2 (DTC)
E-64: CBX1 (DTC)
L-METHIONINE-SULFOXIMINE: CBX1 (DTC)
HYDROXYAMINE: CBX1 (DTC)
ISOXANTHOPTERIN: CBX1 (DTC)
OXOLINIC ACID: CBX1 (DTC)
HOMOVANILLIC ACID: CBX1 (DTC); ALDH1A1 (DTC)
FIDUXOSIN: CBX1 (DTC); ATAD5 (DTC)
APTIGANEL: CBX1 (DTC); CYP2D6 (DTC)
TETRYDAMINE: CBX1 (DTC); KDM4A (DTC)
VIRGINIAMYCIN M1: CCK (NCI)
CERULETIDE: CCKAR (TEND, TdgClinicalTrial); CCKBR (TTD)
A-74498: CCKAR (TTD)
FPL-14294: CCKAR (TTD)
AR-R-1589: CCKAR (TTD)
GG-8573: CCKAR (TTD); CCKBR (TTD)
CERULETIDE DIETHYLAMINE: CCKAR (agonist; ChEMBL)
CE-326597: CCKAR (agonist; ChEMBL, GuideToPharmacology)
CCK-39: CCKAR (agonist; GuideToPharmacology)
SR146131: CCKAR (agonist; GuideToPharmacology)
GLAXO-11P: CCKAR (agonist; GuideToPharmacology)
CCK-58: CCKAR (agonist; GuideToPharmacology)
JMV180: CCKAR (agonist; GuideToPharmacology)
CCK-33: CCKAR (agonist; GuideToPharmacology); CCKBR (agonist; GuideToPharmacology)
[125I]DTYR-GLY-[(NLE28,31)CCK-26-33: CCKAR (agonist; GuideToPharmacology); CCKBR (agonist; GuideToPharmacology)
GW-5823: CCKAR (agonist; GuideToPharmacology); CCKBR (inhibitor; GuideToPharmacology)
DEXLOXIGLUMIDE: CCKAR (inhibitor; ChEMBL, GuideToPharmacology, TdgClinicalTrial)
[3H]DEVAZEPIDE: CCKAR (inhibitor; GuideToPharmacology)
JNJ-17156516: CCKAR (inhibitor; GuideToPharmacology)
PENTAGASTRIN: CCKBR (TEND, TTD, TdgClinicalTrial)
GASTRAZOLE: CCKBR (TTD)
S-0509: CCKBR (TTD)
Demogastrin: CCKBR (TTD)
PD-170292: CCKBR (TTD); CCKAR (TTD)
SPIROGLUMIDE: CCKBR (TTD); SLC6A2 (TTD); SLC6A3 (TTD)
TT-223: CCKBR (TTD, TdgClinicalTrial); EGF (TdgClinicalTrial); GLP1R (TdgClinicalTrial)
